GO term: respiratory chain complex III
Species: Candida parapsilosis CDC317
Database: Gene Ontology annotations
Description: A protein complex that transfers electrons from ubiquinol to cytochrome c and translocates two protons across a membrane. The complex contains a core structure of three catalytic subunits: cytochrome b, the Rieske iron sulfur protein (ISP), and cytochrome c1, which are arranged in an integral membrane-bound dimeric complex; additional subunits are present, and vary among different species.
Identifier: GO:0045275
Synonyms: complex III; cytochrome bc(1) complex; cytochrome bc1 complex; ubiquinol-cytochrome c oxidoreductase complex; ubiquinol-cytochrome-c reductase complex
Parent terms: is a cytochrome complex; is a respiratory chain complex; is a transmembrane transporter complex; is a oxidoreductase complex
Aspect: cellular component
Evidence codes: IEA electronic annotation

Genes annotated directly (1):
- cytb (apocytochrome b;putative RNA maturase): part of, IEA
